Organism: Homo sapiens
Source: ChEA3 tissue library, innate immunity
Content: genes co-expressed with the factor in samples of this tissue

Co-expressed genes (300):
ELK4, ZSCAN12, ZNF33B, ZMYM1, NIPBL, SMCHD1, PGBD1, CFAP100, PSMD10P1, KB-1027C11.4, RP11-737O24.3, RP11-822E23.6, NHLRC2, ZBTB24, ZBTB37, ADAMTS6, CTD-2207O23.12, BCO1, RP11-314N13.10, HSPE1P27, RP11-93I21.2, RP13-1056D16.2, SYNE2, FBXO5, RP11-201O14.1,
DSG1, FDPSP8, CEACAMP3, FAM218A, ADH1C, FAM27D1, RP11-161H23.8, CRYBA1, PABPC1P12, AC002310.10, CTD-2611O12.6, ZDHHC23, IGKJ5, CFL1P5, TGIF2, PABPC1P6, RP11-1217F2.22, CTC-352P4.1, PABPC1P13, CTD-2350C19.5, AC093166.2, PABPC1P8, PABPC1P9, OR4C9P, UBTFL5,
RP11-10F11.3, IGHV3-20, CTD-3018O17.5, OR1E1, EEF1DP1, RP11-156G14.6, AL355480.1, RP11-241F15.1, RP11-395P16.1, ZNF136, NBAS, PLIN1, MTND5P19, UBTFL1, AC233755.2, IGKJ3, LRRC37A11P, PACRGL, DMRT1, RPL23AP75, RP1, RP11-674I16.2, ACSM1, ACSM3, NRAP,
NRIP2, PCNAP3, ARL9, RBM11, CTD-2192J16.17, XXBAC-B33L19.15, PSMC1P5, RP11-61D1.3, LLNLR-285B5.1, GLRA1, MTND5P9, IGKV3-11, SLC38A1, TBC1D29P, SGO1, AC011330.5, SETP10, AC009961.5, GLYATL1P2, NCOA6, TLL2, ZNF862, STX16-NPEPL1, ZNF566, RP11-648O15.1,
COA1, PABPC1L2A, GLRA3, RP11-159F24.2, CACNA1I, RMDN1, RNPS1P1, APPBP2, C12orf42, HSD11B1L, BRWD1, RGN, RFC1, PTAR1, RPS3AP44, ZNF549, MDH1B, FAM27E3, TRIM61, RPL39P36, NAA35, ABCB1, BBIP1, ZNF599, DDX6P2,
SHQ1, IGKJ1, IGKV3D-11, FRYL, CTD-2616J11.11, ZNF275, UHRF2, RP11-15B24.5, IGKJ4, ZZZ3, CCDC32, ANKHD1, ELP1, NUDT21, ERCC5, RPSAP76, TTC21A, TTC17, OR7A17, PRKD1, MRPL42, DUX4L45, RBL2, SUCLG2P4, MARK2P4,
ZFX, DIPK2B, ICA1L, AC004381.8, PTCD3, DNAH14, STIM1, LARGE1, ZNF470, CEP295, OAZ3, NOL9, ACTL11P, AL132640.1, C9orf78, SLMAP, ARHGAP42P5, BLTP1, RIF1, RBM15, WNT7B, RP11-278C7.1, CD160, TBC1D26, PLA2G4D,
ENPP7P8, SMIM10, TENT5C, IGHV3-43, BAG4, SCLT1, CLDND2, TTPAL, RBBP4, RP11-371E8.4, GALNTL5, SECISBP2L, USF3, CRIPTO, NPEPPS, MTND5P35, GPATCH2, POLR2B, DUX4L31, ZNF778, CTA-313A17.2, IGHEP2, ZMAT1, RP1-283E3.4, LEMD3,
SSBP2, S1PR1, NXPE3, CRYZL1, RPL9P3, ZNF680, C4BPA, VPS4B, RTKN2, SASS6, ZNF626, GTF2H2C_2, DNAH10OS, ZRANB3, OFCC1, KIF27, GALNT15, KIAA0825, ZNF678, MAPDA, EGFEM1P, THAP5, ZNF493, ELF3, CNGA1,
ZNF587, IGHJ4, AMER3, TBC1D3B, ZNF260, TFAP2E, MED13L, RP11-16E23.4, RBM26, LYRM2, ALG1L1P, NTRK1, PHC3, TRMT11, CAND1, SIAH3, RP11-34P1.1, ANGPT2, CEACAM5, GLYATL1, FAM169A, CDAN1, AP4M1, TNRC6A, PHIP,
AGGF1P8, ZNF644, MYPN, SENP6, GRAPL, ECT2, RIPPLY3, USP37, SUGP1, CLDN12, BUD13, ANGEL2, ANKRD17, KASH5, FXYD3, MKLN1, LGI1, DNAJC16, ZGRF1, SCTR, LCOR, LIPE, IREB2, RP11-495P10.10, HEATR4,
SIK2, HID1, ZNF551, GS1-124K5.2, NUP54, BARD1, HELZ, PM20D2, RPP40, LRIG2, MBTD1, DLEU1, PPP1R12A, RP11-452D2.2, STAG3L2, RP11-345P4.6, C8orf44, RAB33B, ARID1B, PPT2, PUS7L, RPS2P45, ZNF841, ZBTB35, BRD10

Transcription factor: ARID2 (AT-rich interaction domain 2)
